response to starvation
Dictyostelium discoideum, Gene Ontology annotations

Any process that results in a change in state or activity of a cell or an organism (in terms of movement, secretion, enzyme production, gene expression, etc.) as a result of a starvation stimulus, deprivation of nourishment.

Identifier: GO:0042594
Parent terms: is a response to stress; is a response to nutrient levels
Child terms with annotated genes: cellular response to starvation (213); response to amino acid starvation (13)
Aspect: biological process
Evidence codes: IBA biological aspect of ancestor; IEP expression pattern; IMP mutant phenotype

Genes annotated directly (1):
- srsA (starvation responsive small protein): involved in, IEP PMID:18673382; IMP PMID:18673382

Genes annotated directly: involved in, IBA (12):
- DDB_G0267532 (hypothetical protein)
- DDB_G0268866 (hypothetical protein)
- DDB_G0291904 (hypothetical protein)
- DDB_G0283945 (hypothetical protein)
- DDB_G0279863 (hypothetical protein)
- DDB_G0271904 (phosphoenolpyruvate carboxykinase)
- DDB_G0284441 (hypothetical protein)
- DDB_G0270410 (PHD zinc finger-containing protein)
- DDB_G0271538 (LISK family protein kinase)
- DDB_G0270760 (hypothetical protein)
- DDB_G0272949 (hypothetical protein)
- atg1 (ULK family protein kinase)

Further genes annotated to more specific terms (211):
abcF2, abcG10, abcG11, abcG12, abcG14, abcG15, abcG16, abcG17-1, abcG17-2, abcG18, abcG19, abcG2, abcG21, abcG22, abcG3, abcG4, abcG5, abcG6, abcG7, abcG8, abcG9, abpA, abpE-1, abpE-2, acaA,
adcB, adcC, adprt1A, allC, amiB, ap1b1, apm3, arpB, atg5, atg6A, atg6B, atg7, atg8, atg9, cadA, cafA, cap, carA-1, carA-2, carC, cbpA, cbpE, cdk5, cdk8, cf45-1,
chcA, cln3, cmfA, cnrN, comF-1, comF-2, comH, corA, cotC, csaA, csbA, csbC, ctnB, ctxA, ctxB, dagA, darA, Dd5P4, DDB_G0267942, DDB_G0268168, DDB_G0269162, DDB_G0269670, DDB_G0271288, DDB_G0272038, DDB_G0274743,
DDB_G0275081, DDB_G0275179, DDB_G0275815, DDB_G0277071, DDB_G0277245, DDB_G0277257, DDB_G0278393, DDB_G0279427, DDB_G0279487, DDB_G0280921, DDB_G0280947, DDB_G0281781, DDB_G0283065, DDB_G0284807, DDB_G0287757, DDB_G0288287, DDB_G0289561, DDB_G0289747, DDB_G0290491, DDB_G0292056, DDB_G0292188, DDB_G0293074, DDB_G0293580, DDB_G0304683, DG1105,
DG1106, dia1, dia2, dio3, dmpA, egeA, erkA, erkB, gadB, gefA, gefB, gefH, gnpda1, gpaB, gpaD, gpbA, gpgA, grlB, grlE, gskA, gtaC, gxcA, gxcDD, hbx5-1, hbx5-2,
ifkA, ifkB, ifkC, iplA, krsA, krsB, limB, lmcB, lrrA, lst8, lvsB, mekA, mhcA, mip1-1, mip1-2, mpl1, mrps4, mybB, myoA, myoF, nagB1, padA, pakA, pakB, pakC,
pakD, pdeD, pdkA, pdsA, phdA, piaA, pikA, pikD, PIPkinA, plaA, prkag, pten, ptpB, pykA, rac1B, racB, racF2, ragA, ragC, raptor, rasC, rasG, rzpA, sodA, sodC,
srfB, stlA, tgrA1, tgrA2, tgrA3, tgrA4, tgrA5, tgrB1, tgrC1, tgrC2, tgrC3, tgrC4, tgrC5, tgrD1, tgrG1, tgrH1, tgrI1, tgrI2, tgrI3, tgrK1, tgrK2, tgrL1, tgrO1, tgrO2, tgrO3,
tgrO4, tgrP1, tgrQ1, tgrR1, tgrR2, tgrS1, torA, triA, vmp1, vps41, yakA
